Organism: Homo sapiens
Source: Probes & Drugs

Targets (6):
- CLK1 (CDC like kinase 1): inhibitor; biochemical pActivity 6.33
- CLK4 (CDC like kinase 4): inhibitor; biochemical pActivity 6.3
- CSNK2A1 (casein kinase 2 alpha 1): inhibitor; biochemical pActivity 6.61
- CSNK2A2 (casein kinase 2 alpha 2): inhibitor; biochemical pActivity 6.93
- CSNK2A3 (casein kinase 2 alpha 3): inhibitor; biochemical pActivity 6.61
- DYRK1A (dual specificity tyrosine phosphorylation regulated kinase 1A): inhibitor; biochemical pActivity 6.21

Compound: RO4503314-000
